Organism: Homo sapiens
Source: RegNetwork

Targets (1):
NR2C2

Regulator: JAZF1 (JAZF zinc finger 1)
